# negative regulation of cell proliferation involved in contact inhibition

Organism: Sus scrofa
Source: Gene Ontology annotations
Aspect: biological process
Evidence codes: IEA electronic annotation

Any process that stops, prevents or reduces the rate or extent of cell proliferation in response to cell density.

Genes annotated directly (1):
- FAP (fibroblast activation protein alpha): involved in, IEA

Identifier: GO:0060244
Parent terms: is a negative regulation of cell population proliferation; part of contact inhibition
